Gene list: PMC1781924__F1
Species: Homo sapiens
Database: Harmonizome dataset PFOCR Pathway Figure Associations 2024
Description: Thy-1-associated signaling pathways (Pathway Figure Optical Character Recognition, )
Study: PMC1781924
Link: https://pfocr.wikipathways.org/figures/PMC1781924__F1.html
Set type: pathway
Association: protein-pathway associations extracted from figures in published literature
Measurement: association by literature curation

Genes (7):
- FYN (FYN proto-oncogene, Src family tyrosine kinase)
- LAT (linker for activation of T cells)
- PI3 (peptidase inhibitor 3)
- RHOA (ras homolog family member A)
- SMAD1 (SMAD family member 1)
- STAT3 (signal transducer and activator of transcription 3)
- THY1 (Thy-1 cell surface antigen)
